Organism: Homo sapiens
Source: Harmonizome dataset CCLE Cell Line Gene Expression Profiles
Set type: cell line
Association: gene-cell line associations by differential expression of gene across cell lines
Measurement: gene expression by microarray

High expression (241):
LOC100130357, CLPB, HLA-F-AS1, GPR161, LRRC58, H1-5, G3BP1, KCNH1, ZFP91, TRPM1, C10orf90, LOC100505498, CYP2U1, CPN1, INCENP, SLC5A4, USP53, SLC25A16, DSTYK, NEU3, TEKT3, TMEM272, NR4A3, DNAJC13, TYRP1,
PTTG3P, CYP51A1, CA14, SLC16A6, OCA2, PCDHGA11, LINC00518, CCL18, SDHB, GSTO1, ASAH1, LOC100506530, PTTG1, MC1R, MMACHC, RHOQ, ATP1A1, TEX41, MCOLN3, C11orf24, TBX20, RETSAT, STXBP1, TRIM63, PARD6G,
PAX3, MITF, ZNF697, TBC1D16, ACSL3, LINC00323, ZFYVE16, PCA3, TDRD7, MYO5A, NCK2, PANK3, PRKD3, PER3, SLC45A2, PLEKHM2, IDI1, STX3, PMEL, PGM1, DIPK1C, CITED1, ATOX1, TNKS2, ATP6V1B2,
BRMS1, FAM76A, TAF7L, COA4, STK32A, TRIM51, SRY, BAIAP2L2, TAF1C, NPPC, ATP6V1C1, GAPDHS, IDI2-AS1, COMMD4, MLANA, SPSB1, LOC100507443, KRTAP7-1, SKIC8, MAD2L1BP, SYT14, RPL27A, ITPKB, PELI3, SPCS2,
RPL23AP32, FRMD4A, HAGLR, RENBP, RCE1, CYP2C19, ARMC9, LOC100506713, ATP6V1G1, GOLGA7B, DTWD2, SLC39A6, PSEN2, CHL1-AS2, CDK2, APOLD1, SLC30A1, LHFPL1, GPR143, FASTKD2, CHL1, TDRD9, QPCT, XYLB, SLC23A2,
WDFY1, SLC67A1-AS, MLIP, THEM4, MYOZ2, C21orf91, ZFY, GPM6B, SLC19A2, LAMTOR1, OMG, LURAP1, AFF4, MRPL48, ZCCHC17, CPB2, ETF1, SEMA4C, SCUBE2, TBC1D7, GLMP, PPFIA1, BEST1, EGLN1, CDS2,
LINC00589, HOXD4, PHLDA2, FDPS, ZCCHC14, HEXA, GPAT4, RAB32, MCOLN1, GPR137B, GPD2, CDK5R1, QDPR, TRPV2, CYB5R5, DAAM2, HTR2B, IKZF4, IFT81, GJB1, CCT8L2, ESCO2, BCL2A1, TTYH2, SNCA,
LOC100507477, RASSF3, TMEM138, FOXD3, RPP30, RAB27A, FANCB, RNF14, KLHL21, HEY1, TNFRSF14, H2AZ1, UPP2, CD63, ABCB5, SAMM50, TYR, GNPTAB, MIMS2, ADCY2, LINC00520, OR1Q1, DYNLT3, SPATS1, RCAN3,
IGSF3, SORBS1, SGCD, MACIR, ST3GAL6, SHC4, TSPAN10, PRKAR1A, SNRPB2, CTSF, AFG1L, POMGNT1, CSPG4, SDCBP, SERPINI2, ENTHD1, TPCN2, C5orf24, CDC42, SHTN1, IL12RB2, PNPLA3, GTF2A1, CAPN3, MMP8,
KAT2B, PSMB2, SPART-AS1, RPS6KA5, BIRC7, MREG, A2M, LSS, S100A1, SDC3, SGK1, CCN3, FLACC1, EDNRB, AP1S2, FCMR

Low expression (144):
MAP3K4 DYDC1 FFAR2 TTC36 ACSS3 CLCA3P CDK10 RAD50 SYT16 KRT40 KRTAP3-3 DEDD2 AGBL2 ARMC2 NCCRP1 PRDX1 AQR SLC25A53 FAM215A NT5DC4 PDE1A FOXP1 DPPA2 FLT4 DYRK1B
PGBDF CRABP1 IL33 IQCF4P NFKBIB ZNF766 C9orf50 TOGARAM2 CD3G DKFZP434J0226 CLYBL SPG11 ZNF48 KATNAL2 CNOT3 VPS39 IQCF2 GSE1 NREP SIDT2 TRBC2 CXXC4 OBSCN CACNA1G IGLV2-14
RND2 NRAP TNNC1 TAL2 APH1B MSMB IL4I1 INSYN1 LENG1 ELP4 C6orf118 ATP1A3 VIP ADORA2A HOXA-AS3 LOC154872 CACNG1 SPATA42 PBDC1 ZEB1-AS1 ARMC5 RPRM SUSD1 LPCAT4 LY6G6C
HECW2 LDLR SLC44A2 SLC39A11 MYCBPAP KCNV1 CENATAC SCAF1 SCARNA2 FBXL8 LACRT LOC100130691 GPR52 ERCC2 CD248 RGS9BP IGLV5-45 CRIP3 ZBTB5 CD160 VWA3B IGLON5 OR10C1 METTL22 GRAP2
HSPB7 TBKBP1 PRKD2 CD5 RNF175 IFT140 LOC100507419 FCER1A RSPRY1 KDM4C THPO PIDD1 FOXA3 FUT3 PRDM12 ASIC2 CDH4 FSTL3 FCER2 LOXL4 MAPK8IP3 ZC3H12D GRM5 MMP25 SRD5A2
MATK ZER1 ICA1 TMEM242 MYCNOS GBP4 HS6ST3 TLX1 MLH3 TDRD10 NFASC VRTN VNN1 TEX12 CAMK2G FOXP1-IT1 ITGAM STX19 LINC00540

Gene list: SKMEL30
Human melanoma derived from tumor tissue (subcutis metastasis) of a 67-year-old Caucasian man with malignant melanoma in 1975. (BRENDA Tissue and Enzyme Source Ontology, BTO_0002133)
